# RAB27A

Organism: Homo sapiens
Source: miEAA, miRTarBase mature

microRNAs (39):
hsa-miR-122-3p, hsa-miR-124-3p, hsa-miR-1281, hsa-miR-129-5p, hsa-miR-1304-3p, hsa-miR-1307-3p, hsa-miR-134-5p, hsa-miR-153-5p, hsa-miR-1915-3p, hsa-miR-192-5p, hsa-miR-193b-5p, hsa-miR-215-5p, hsa-miR-2276-3p, hsa-miR-26b-5p, hsa-miR-31-5p, hsa-miR-3170, hsa-miR-3672, hsa-miR-411-5p, hsa-miR-4279, hsa-miR-4284, hsa-miR-4485-5p, hsa-miR-4524a-3p, hsa-miR-4638-5p, hsa-miR-4726-3p, hsa-miR-4797-5p,
hsa-miR-5007-5p, hsa-miR-582-3p, hsa-miR-582-5p, hsa-miR-6741-3p, hsa-miR-6764-5p, hsa-miR-6778-3p, hsa-miR-6780a-3p, hsa-miR-6832-5p, hsa-miR-6840-3p, hsa-miR-6855-5p, hsa-miR-6864-3p, hsa-miR-6890-3p, hsa-miR-6890-5p, hsa-miR-8055
